# MP:0004084 abnormal cardiac muscle relaxation

Organism: Mus musculus
Source: Enrichr library MGI Mammalian Phenotype 2017
Set type: genes associated with a phenotype

Genes (22):
- Dnm1l (dynamin 1-like)
- Prkg1 (protein kinase, cGMP-dependent, type I)
- Ddr2 (discoidin domain receptor family, member 2)
- Myh6 (myosin, heavy polypeptide 6, cardiac muscle, alpha)
- Nos3 (nitric oxide synthase 3, endothelial cell)
- Slc8a1 (solute carrier family 8 (sodium/calcium exchanger), member 1)
- Hprt1 (hypoxanthine phosphoribosyltransferase 1)
- Vegfa (vascular endothelial growth factor A)
- Atp2a2 (ATPase, Ca++ transporting, cardiac muscle, slow twitch 2)
- Pik3cg (phosphatidylinositol-4,5-bisphosphate 3-kinase catalytic subunit gamma)
- Idua (iduronidase, alpha-L)
- Mybpc3 (myosin binding protein C, cardiac)
- Timp3 (tissue inhibitor of metalloproteinase 3)
- Pln (phospholamban)
- Dusp8 (dual specificity phosphatase 8)
- Nos1 (nitric oxide synthase 1, neuronal)
- Fgf2 (fibroblast growth factor 2)
- Itgb3 (integrin beta 3)
- Ndufs6 (NADH:ubiquinone oxidoreductase core subunit S6)
- Srl (sarcalumenin)
- Des (desmin)
- Glrx3 (glutaredoxin 3)
